GO term: response to 3-methylcholanthrene
Species: Homo sapiens
Database: Gene Ontology annotations
Description: Any process that results in a change in state or activity of a cell or an organism (in terms of movement, secretion, enzyme production, gene expression, etc.) as a result of a 3-methylcholanthrene stimulus.
Identifier: GO:1904681
Parent terms: is a response to polycyclic arene
Aspect: biological process
Evidence codes: IEA electronic annotation

Genes annotated directly (2):
- CYP1A1 (cytochrome P450 family 1 subfamily A member 1): involved in, IEA
- NPPA (natriuretic peptide A): involved in, IEA
